Abnormality of body height
Homo sapiens, Human Phenotype Ontology gene annotations

Deviation from the norm of height with respect to that which is expected according to age and gender norms.

Identifier: HP:0000002
Parent terms: is a Growth abnormality
Child terms with annotated genes: Tall stature (183); Short stature (1467); Abnormal upper to lower segment ratio (3)
Further genes annotated only to more specific terms: 1573

Genes with this phenotype in their diseases (20):
- FGF17 (fibroblast growth factor 17): Normosmic congenital hypogonadotropic hypogonadism (ORPHA:432, frequent)
- TACR3 (tachykinin receptor 3): Normosmic congenital hypogonadotropic hypogonadism (ORPHA:432, frequent)
- DUSP6 (dual specificity phosphatase 6): Normosmic congenital hypogonadotropic hypogonadism (ORPHA:432, frequent)
- SPRY4 (sprouty RTK signaling antagonist 4): Normosmic congenital hypogonadotropic hypogonadism (ORPHA:432, frequent)
- PROK2 (prokineticin 2): Normosmic congenital hypogonadotropic hypogonadism (ORPHA:432, frequent)
- EMX2 (empty spiracles homeobox 2): Normosmic congenital hypogonadotropic hypogonadism (ORPHA:432, frequent)
- GNRHR (gonadotropin releasing hormone receptor): Normosmic congenital hypogonadotropic hypogonadism (ORPHA:432, frequent)
- KISS1R (KISS1 receptor): Normosmic congenital hypogonadotropic hypogonadism (ORPHA:432, frequent)
- NSMF (NMDA receptor synaptonuclear signaling and neuronal migration factor): Normosmic congenital hypogonadotropic hypogonadism (ORPHA:432, frequent)
- GNRH1 (gonadotropin releasing hormone 1): Normosmic congenital hypogonadotropic hypogonadism (ORPHA:432, frequent)
- NHLH2 (nescient helix-loop-helix 2): Normosmic congenital hypogonadotropic hypogonadism (ORPHA:432, frequent)
- FGFR1 (fibroblast growth factor receptor 1): Normosmic congenital hypogonadotropic hypogonadism (ORPHA:432, frequent)
- TMEM67 (transmembrane protein 67): RHYNS syndrome (ORPHA:140976, frequent)
- WDR11 (WD repeat domain 11): Normosmic congenital hypogonadotropic hypogonadism (ORPHA:432, frequent)
- PROKR2 (prokineticin receptor 2): Normosmic congenital hypogonadotropic hypogonadism (ORPHA:432, frequent)
- HS6ST1 (heparan sulfate 6-O-sulfotransferase 1): Normosmic congenital hypogonadotropic hypogonadism (ORPHA:432, frequent)
- FGF8 (fibroblast growth factor 8): Normosmic congenital hypogonadotropic hypogonadism (ORPHA:432, frequent)
- KISS1 (KiSS-1 metastasis suppressor): Normosmic congenital hypogonadotropic hypogonadism (ORPHA:432, frequent)
- CHD7 (chromodomain helicase DNA binding protein 7): Normosmic congenital hypogonadotropic hypogonadism (ORPHA:432, frequent)
- TAC3 (tachykinin precursor 3): Normosmic congenital hypogonadotropic hypogonadism (ORPHA:432, frequent)

Genes in whose patients this phenotype was looked for and not seen (6):
- COPB2 : microcephaly 19, primary, autosomal recessive (OMIM:617800, 0/2)
- HIVEP2 : intellectual developmental disorder, autosomal dominant 43 (OMIM:616977, 0/2)
- LRP5 : autosomal dominant osteosclerosis, Worth type (OMIM:144750, 0/10)
- NOG : tarsal-carpal coalition syndrome (OMIM:186570, 0/20)
- PDGFRB : ocular pterygium-digital keloid dysplasia syndrome (OMIM:621091, 0/3)
- TBCB (tubulin folding cofactor B): neurodevelopmental disorder with behavioral abnormalities and childhood-onset spastic paraplegia (OMIM:621382, 0/10)
